Organism: Rattus norvegicus
Source: Gene Ontology annotations
Aspect: biological process
Evidence codes: IEA electronic annotation; ISO sequence orthology

Genes annotated directly (1):
- Fgf2 (fibroblast growth factor 2): involved in, IEA; ISO

GO term: growth factor dependent regulation of skeletal muscle satellite cell proliferation
Any process that modulates the frequency, rate or extent of satellite cell proliferation; dependent on specific growth factor activity such as fibroblast growth factors and transforming growth factor beta.
Identifier: GO:0014843
Parent terms: is a regulation of skeletal muscle satellite cell proliferation
